# ABetaL34V amyloidosis

Organism: Homo sapiens
Source: Orphanet rare diseases and associated genes

A form of hereditary cerebral hemorrhage with amyloidosis characterized by an age of onset between 50-70 years of age, recurrent lobar intracerebral hemorrhages and cognitive decline. This subtype is due to a mutation in the APP gene (21q21.2), encoding the beta-amyloid precursor protein. This mutation causes an increased accumulation of amyloid-beta protein in the walls of the arteries and capillaries of the meninges, cerebellar cortex and cerebral cortex, leading to the weakening and eventual rupture of these vessels.

Associated genes (1):
- APP (amyloid beta precursor protein): disease-causing germline mutation(s), PMID:16178030

Identifier: ORPHA:324703
Parent terms: is a Hereditary cerebral amyloid angiopathy
